negative regulation of xenobiotic detoxification by transmembrane export across the plasma membrane
Rattus norvegicus, Gene Ontology annotations

Any process that stops, prevents or reduces the frequency, rate or extent of xenobiotic transmembrane export. A xenobiotic is a compound foreign to the organism exposed to it. It may be synthesized by another organism (like ampicilin) or it can be a synthetic chemical.

Identifier: GO:1905700
Parent terms: is a negative regulation of transmembrane transport; is a regulation of xenobiotic detoxification by transmembrane export across the plasma membrane; is a negative regulation of response to drug
Regulates: negatively regulates xenobiotic detoxification by transmembrane export across the plasma membrane
Aspect: biological process
Evidence codes: ISO sequence orthology

Genes annotated directly (2):
- Mir129-1 (microRNA 129-1): involved in, ISO
- Mir129-2 (microRNA 129-2): involved in, ISO

Genes annotated directly: acts upstream of, ISO (14):
- Mir9-2 (microRNA 9-2)
- Mir3582 (microRNA 3582)
- Mir326 (microRNA 326)
- Mir34b (microRNA 34b)
- Mir133a1 (microRNA 133a-1)
- Mir1 (microRNA 1)
- Mir9-1 (microRNA 9-1)
- Mir873 (microRNA 873)
- Mir186 (microRNA 186)
- Mir9-3 (microRNA 9-3)
- Mir451a (microRNA 451a)
- Mir1a-1 (microRNA 1a-1)
- Mir133b (microRNA 133b)
- Mir185 (microRNA 185)
